GO term: U11/U12 snRNP
Species: Canis lupus familiaris
Database: Gene Ontology annotations
Description: A ribonucleoprotein complex that is formed by the association of the U11 and U12 small nuclear ribonucleoproteins.
Identifier: GO:0034693
Synonyms: snRNP U11/U12
Parent terms: is a spliceosomal snRNP complex
Aspect: cellular component
Evidence codes: IEA electronic annotation

Genes annotated directly: part of, IEA (10):
RNPC3, SNRPB, SF3B4, SNRNP48, SF3B2, SF3B1, LOC119874741, SF3B5, SF3B3, ZCRB1
